TG(16:0/20:2n6/18:4(6Z,9Z,12Z,15Z))
Homo sapiens, Harmonizome dataset HMDB Metabolites of Enzymes

Link: http://www.hmdb.ca/metabolites/HMDB44327
Set type: metabolite
Association: protein-metabolite associations by manual literature curation
Measurement: association by literature curation

Genes (34):
APOA1, APOA4, LIPE, MOGAT1, MOGAT3, CPT1A, LIPF, CPT2, DGAT1, CES1, CD36, APOC3, CETP, APOE, MOGAT2, PNLIP, LPL, SLC27A1, PNLIPRP1, CEL, CPT1B, PNPLA3, DGAT2, LIPA, APOA5,
PLB1, APOB, MTTP, MGLL, LIPG, P4HB, LIPC, PNPLA4, PNLIPRP2
